nuclear-transcribed mRNA catabolic process, non-stop decay
Saccharomyces cerevisiae S288C, Gene Ontology annotations

The chemical reactions and pathways resulting in the breakdown of the transcript body of a nuclear-transcribed mRNA that is lacking a stop codon.

Identifier: GO:0070481
Synonyms: non-stop decay; non-stop mRNA decay; nonstop mRNA decay; nuclear-transcribed mRNA breakdown, non-stop decay; nuclear-transcribed mRNA catabolism, non-stop decay; nuclear-transcribed mRNA degradation, non-stop decay
Parent terms: is a nuclear-transcribed mRNA catabolic process
Aspect: biological process
Evidence codes: IBA biological aspect of ancestor; IEA electronic annotation; IMP mutant phenotype

Genes annotated directly (14):
- CSL4 (exosome non-catalytic core subunit CSL4): involved in, IMP PMID:11910110; IBA
- DOM34 (ribosome dissociation factor DOM34): involved in, IEA
- HTZ1 (histone H2AZ): involved in, IMP PMID:17660569
- IPK1 (inositol pentakisphosphate 2-kinase): involved in, IMP PMID:17660569
- IRC25 (Irc25p): involved in, IMP PMID:17660569
- SIR3 (chromatin-silencing protein SIR3): involved in, IMP PMID:17660569
- SKI2 (SKI complex RNA helicase subunit SKI2): involved in, IMP PMID:11910110; IMP PMID:17660569
- SKI3 (SKI complex subunit tetratricopeptide repeat protein SKI3): involved in, IMP PMID:11910110; IMP PMID:17660569
- SKI7 (Ski7p): involved in, IMP PMID:11910110; IMP PMID:17660569
- SKI8 (SKI complex subunit WD repeat protein SKI8): involved in, IMP PMID:11910110; IMP PMID:17660569
- SSN3 (cyclin-dependent serine/threonine protein kinase SSN3): involved in, IMP PMID:17660569
- YCL001W-B (uncharacterized protein): involved in, IEA
- YGR122W (uncharacterized protein): involved in, IMP PMID:17660569
- YPL199C (Smr domain-containing protein): involved in, IMP PMID:32234470
